# ID4

Organism: Homo sapiens
Source: miEAA, NPInter mature

microRNAs (104):
- hsa-miR-100-3p
- hsa-miR-10a-3p
- hsa-miR-10b-3p
- hsa-miR-1228-3p
- hsa-miR-1229-3p
- hsa-miR-1236-3p
- hsa-miR-125b-2-3p
- hsa-miR-1270
- hsa-miR-1283
- hsa-miR-1284
- hsa-miR-1323
- hsa-miR-1324
- hsa-miR-142-3p
- hsa-miR-146b-3p
- hsa-miR-148a-3p
- hsa-miR-16-2-3p
- hsa-miR-186-3p
- hsa-miR-187-3p
- hsa-miR-18a-3p
- hsa-miR-190a-5p
- hsa-miR-190b-5p
- hsa-miR-1910-5p
- hsa-miR-1913
- hsa-miR-194-5p
- hsa-miR-195-3p
- hsa-miR-19a-3p
- hsa-miR-19b-1-5p
- hsa-miR-200b-3p
- hsa-miR-203a-3p
- hsa-miR-2054
- hsa-miR-2117
- hsa-miR-214-3p
- hsa-miR-216b-5p
- hsa-miR-24-2-5p
- hsa-miR-27a-3p
- hsa-miR-27b-3p
- hsa-miR-300
- hsa-miR-302c-3p
- hsa-miR-3119
- hsa-miR-3120-3p
- hsa-miR-3123
- hsa-miR-3130-3p
- hsa-miR-3143
- hsa-miR-3161
- hsa-miR-3163
- hsa-miR-3166
- hsa-miR-3183
- hsa-miR-324-3p
- hsa-miR-326
- hsa-miR-330-3p
- hsa-miR-335-3p
- hsa-miR-338-3p
- hsa-miR-339-3p
- hsa-miR-33a-3p
- hsa-miR-340-3p
- hsa-miR-342-3p
- hsa-miR-346
- hsa-miR-369-3p
- hsa-miR-374a-3p
- hsa-miR-377-3p
- hsa-miR-379-3p
- hsa-miR-380-3p
- hsa-miR-381-3p
- hsa-miR-411-3p
- hsa-miR-4280
- hsa-miR-4291
- hsa-miR-4311
- hsa-miR-433-3p
- hsa-miR-486-3p
- hsa-miR-489-3p
- hsa-miR-493-3p
- hsa-miR-495-3p
- hsa-miR-500a-3p
- hsa-miR-504-5p
- hsa-miR-508-3p
- hsa-miR-513a-3p
- hsa-miR-516b-3p
- hsa-miR-518a-3p
- hsa-miR-518c-3p
- hsa-miR-526b-3p
- hsa-miR-527
- hsa-miR-542-3p
- hsa-miR-543
- hsa-miR-561-3p
- hsa-miR-579-3p
- hsa-miR-587
- hsa-miR-590-3p
- hsa-miR-597-5p
- hsa-miR-600
- hsa-miR-603
- hsa-miR-619-3p
- hsa-miR-624-3p
- hsa-miR-625-3p
- hsa-miR-642a-5p
- hsa-miR-655-3p
- hsa-miR-656-3p
- hsa-miR-664a-3p
- hsa-miR-668-3p
- hsa-miR-761
- hsa-miR-802
- hsa-miR-889-3p
- hsa-miR-9-3p
- hsa-miR-921
- hsa-miR-922
